# response to auditory stimulus

Organism: Homo sapiens
Source: Gene Ontology annotations
Aspect: biological process
Evidence codes: IBA biological aspect of ancestor; IEA electronic annotation; IGI genetic interaction; ISS sequence or structural similarity

Any process that results in a change in state or activity of a cell or an organism (in terms of movement, secretion, enzyme production, gene expression, etc.) as a result of an auditory stimulus.

Genes annotated directly (1):
- USP53 (ubiquitin specific peptidase 53): involved in, IBA

Genes annotated directly: involved in, IEA (13):
SLC26A5 CALB1 TACR1 ATP8A2 CXCL10 UCN KCNC1 XPC SCN11A CHRNA10 CHRNA9 GAP43 ERCC8

Genes annotated directly: involved in, ISS; IEA (4):
ATOH7, ATP1A2, MDK, PTN

Shown not to apply (1):
- APP (amyloid beta precursor protein): involved in, IGI with ComplexPortal:CPX-1134 PMID:19118188

Complexes and other annotated entities (1):
- Amyloid-beta protein 42 oligomeric complex: involved in, IGI with APP PMID:19118188

Further genes annotated to more specific terms (10):
CNTNAP2, SHANK3, TIFAB, NRXN2, NEUROG1, DRD2, STRA6, DCANP1, HTT, NRXN1

Identifier: GO:0010996
Synonyms: response to sound; response to sound stimulus
Parent terms: is a response to mechanical stimulus
Child terms with annotated genes: auditory behavior (10)
